NEIL1 (Homo sapiens): relations recorded in curated interaction databases

NEIL1 interacts with A1BG (BIND) [PMID 15260972]; AATF (BioGRID) [PMID 33961781]; ANKHD1 (BioGRID) [PMID 33961781]; ANKRD17 (BioGRID) [PMID 33961781]; APEX1 (BioGRID) [PMID 28986522]; APOBEC3C (BioGRID) [PMID 33961781]; APOBEC3F (BioGRID) [PMID 33961781]; APP (BioGRID) [PMID 21244100, 21832049]; ARMC8 (BioGRID) [PMID 33961781]; BMS1 (BioGRID) [PMID 33961781]; BOP1 (BioGRID) [PMID 33961781]; BRIX1 (BioGRID) [PMID 33961781]; C1QBP (BioGRID) [PMID 33961781]; C1orf35 (BioGRID) [PMID 33961781]; C7orf50 (BioGRID) [PMID 33961781]; CCDC137 (BioGRID) [PMID 33961781]; CCDC59 (BioGRID) [PMID 33961781]; CCDC86 (BioGRID) [PMID 33961781]; CDC5L (BioGRID) [PMID 33961781]; CEBPZ (BioGRID) [PMID 33961781]; CENPC (BioGRID) [PMID 33961781]; CENPI (BioGRID) [PMID 33961781]; CENPU (BioGRID) [PMID 33961781]; CHD1L (BioGRID) [PMID 33961781]; CHERP (BioGRID) [PMID 33961781].
NEIL1 interacts with CLK3 (BioGRID) [PMID 33961781]; CLTCL1 (BioGRID) [PMID 33961781]; CMSS1 (BioGRID) [PMID 33961781]; CSNK2A1 (BioGRID) [PMID 33961781]; CSNK2A2 (BioGRID) [PMID 33961781]; CSNK2B (BioGRID) [PMID 33961781]; CTCF (BioGRID) [PMID 33961781]; CTNNBL1 (BioGRID) [PMID 33961781]; DAP3 (BioGRID) [PMID 33961781]; DAXX (BioGRID) [PMID 33961781]; DDX10 (BioGRID) [PMID 33961781]; DDX18 (BioGRID) [PMID 33961781]; DDX21 (BioGRID) [PMID 33961781]; DDX24 (BioGRID) [PMID 33961781]; DDX27 (BioGRID) [PMID 33961781]; DDX28 (BioGRID) [PMID 33961781]; DDX31 (BioGRID) [PMID 33961781]; DDX50 (BioGRID) [PMID 33961781]; DDX51 (BioGRID) [PMID 33961781]; DDX54 (BioGRID) [PMID 33961781]; DDX55 (BioGRID) [PMID 33961781]; DDX56 (BioGRID) [PMID 33961781]; DHX30 (BioGRID) [PMID 33961781]; DHX36 (BioGRID) [PMID 33961781]; DHX37 (BioGRID) [PMID 33961781].
NEIL1 interacts with DHX57 (BioGRID) [PMID 33961781]; DKC1 (BioGRID) [PMID 33961781]; DUSP6 (BioGRID) [PMID 33961781]; EBNA1BP2 (BioGRID) [PMID 33961781]; EPB41L4B (BioGRID) [PMID 33961781]; EPB41L5 (BioGRID) [PMID 33961781]; ERAL1 (BioGRID) [PMID 33961781]; FAM111A (BioGRID) [PMID 33961781]; FAM120A (BioGRID) [PMID 33961781]; FARS2 (BioGRID) [PMID 33961781]; FASTKD2 (BioGRID) [PMID 33961781]; FBL (BioGRID) [PMID 33961781]; FTSJ3 (BioGRID) [PMID 33961781]; GADD45GIP1 (BioGRID) [PMID 33961781]; GAR1 (BioGRID) [PMID 33961781]; GLE1 (BioGRID) [PMID 33961781]; GLYR1 (BioGRID) [PMID 33961781]; GNL2 (BioGRID) [PMID 33961781]; GNL3 (BioGRID) [PMID 33961781]; GTPBP10 (BioGRID) [PMID 33961781]; GTPBP4 (BioGRID) [PMID 33961781]; GZF1 (BioGRID) [PMID 33961781]; H1-2 (BioGRID) [PMID 33961781]; H1-6 (BioGRID) [PMID 33961781]; H2AC11 (BioGRID) [PMID 33961781].
NEIL1 interacts with H2AC13 (BioGRID) [PMID 33961781]; H2AC15 (BioGRID) [PMID 33961781]; H2AC16 (BioGRID) [PMID 33961781]; H2AC17 (BioGRID) [PMID 33961781]; H2AC20 (BioGRID) [PMID 33961781]; H2AX (BioGRID) [PMID 33961781]; H3C13 (IntAct) [PMID 30021884]; H3C14 (IntAct) [PMID 30021884]; H3C15 (IntAct) [PMID 30021884]; HELZ (BioGRID) [PMID 33961781]; HERC5 (BioGRID) [PMID 33961781]; HNRNPL (BioGRID) [PMID 28611215]; HP1BP3 (BioGRID) [PMID 33961781]; HUS1 (BioGRID) [PMID 17395641]; IMP4 (BioGRID) [PMID 33961781]; KNOP1 (BioGRID) [PMID 33961781]; KRI1 (BioGRID) [PMID 33961781]; KRR1 (BioGRID) [PMID 33961781]; LARP1 (BioGRID) [PMID 33961781]; LARP1B (BioGRID) [PMID 33961781]; LARP7 (BioGRID) [PMID 33961781]; LIG3 (BIND/BioGRID) [PMID 15260972, 33961781]; LTV1 (BioGRID) [PMID 33961781]; MAK16 (BioGRID) [PMID 33961781]; MEPCE (BioGRID) [PMID 33961781].
NEIL1 interacts with METTL17 (BioGRID) [PMID 33961781]; MOV10 (BioGRID) [PMID 33961781]; MPHOSPH10 (BioGRID) [PMID 33961781]; MRPL10 (BioGRID) [PMID 33961781]; MRPL13 (BioGRID) [PMID 33961781]; MRPL15 (BioGRID) [PMID 33961781]; MRPL16 (BioGRID) [PMID 33961781]; MRPL17 (BioGRID) [PMID 33961781]; MRPL21 (BioGRID) [PMID 33961781]; MRPL23 (BioGRID) [PMID 33961781]; MRPL27 (BioGRID) [PMID 33961781]; MRPL28 (BioGRID) [PMID 33961781]; MRPL32 (BioGRID) [PMID 33961781]; MRPL35 (BioGRID) [PMID 33961781]; MRPL37 (BioGRID) [PMID 33961781]; MRPL4 (BioGRID) [PMID 33961781]; MRPL42 (BioGRID) [PMID 33961781]; MRPL45 (BioGRID) [PMID 33961781]; MRPL47 (BioGRID) [PMID 33961781]; MRPL48 (BioGRID) [PMID 33961781]; MRPL51 (BioGRID) [PMID 33961781]; MRPL52 (BioGRID) [PMID 33961781]; MRPL54 (BioGRID) [PMID 33961781]; MRPL9 (BioGRID) [PMID 33961781]; MRPS10 (BioGRID) [PMID 33961781].
NEIL1 interacts with MRPS11 (BioGRID) [PMID 33961781]; MRPS17 (BioGRID) [PMID 33961781]; MRPS18A (BioGRID) [PMID 33961781]; MRPS18B (BioGRID) [PMID 33961781]; MRPS18C (BioGRID) [PMID 33961781]; MRPS23 (BioGRID) [PMID 33961781]; MRPS26 (BioGRID) [PMID 33961781]; MRPS27 (BioGRID) [PMID 33961781]; MRPS28 (BioGRID) [PMID 33961781]; MRPS33 (BioGRID) [PMID 33961781]; MRPS34 (BioGRID) [PMID 33961781]; MRPS35 (BioGRID) [PMID 33961781]; MRPS5 (BioGRID) [PMID 33961781]; MRPS7 (BioGRID) [PMID 33961781]; MRPS9 (BioGRID) [PMID 33961781]; MTERF3 (BioGRID) [PMID 33961781]; MYBBP1A (BioGRID) [PMID 33961781]; NAT10 (BioGRID) [PMID 33961781]; NCL (BioGRID) [PMID 33961781]; NGDN (BioGRID) [PMID 33961781]; NGRN (BioGRID) [PMID 33961781]; NIFK (BioGRID) [PMID 33961781]; NIP7 (BioGRID) [PMID 33961781]; NKRF (BioGRID) [PMID 33961781]; NMNAT1 (BioGRID) [PMID 33961781].
NEIL1 interacts with NOC2L (BioGRID) [PMID 33961781]; NOC3L (BioGRID) [PMID 33961781]; NOL10 (BioGRID) [PMID 33961781]; NOL12 (BioGRID) [PMID 33961781]; NOM1 (BioGRID) [PMID 33961781]; NOP16 (BioGRID) [PMID 33961781]; NOP53 (BioGRID) [PMID 33961781]; NOP56 (BioGRID) [PMID 33961781]; NSA2 (BioGRID) [PMID 33961781]; NSD2 (BioGRID) [PMID 33961781]; NSUN4 (BioGRID) [PMID 33961781]; OASL (BioGRID) [PMID 33961781]; PAK1IP1 (BioGRID) [PMID 33961781]; PARP2 (BioGRID) [PMID 33961781]; PDCD11 (BioGRID) [PMID 33961781]; POLB (BIND/BioGRID) [PMID 15260972]; POLR1E (BioGRID) [PMID 33961781]; POP1 (BioGRID) [PMID 33961781]; PPAN (BioGRID) [PMID 33961781]; PRDM10 (BioGRID) [PMID 33961781]; PRDM15 (BioGRID) [PMID 33961781]; PRKRA (BioGRID) [PMID 33961781]; PTCD1 (BioGRID) [PMID 33961781]; PTCD3 (BioGRID) [PMID 33961781]; PUM3 (BioGRID) [PMID 33961781].
NEIL1 interacts with PURA (BioGRID) [PMID 33961781]; PURB (BioGRID) [PMID 33961781]; RAD1 (BioGRID) [PMID 17395641]; RAD9A (BioGRID) [PMID 17395641]; RBM19 (BioGRID) [PMID 33961781]; RBM28 (BioGRID) [PMID 33961781]; RBM34 (BioGRID) [PMID 33961781]; RBM5 (BioGRID) [PMID 33961781]; REXO4 (BioGRID) [PMID 33961781]; RFC1 (BioGRID) [PMID 33961781]; RPF1 (BioGRID) [PMID 33961781]; RPF2 (BioGRID) [PMID 33961781]; RPL10A (BioGRID) [PMID 33961781]; RPL11 (BioGRID) [PMID 33961781]; RPL17 (BioGRID) [PMID 33961781]; RPL23A (BioGRID) [PMID 33961781]; RPL26L1 (BioGRID) [PMID 33961781]; RPL3 (BioGRID) [PMID 33961781]; RPL37A (BioGRID) [PMID 33961781]; RPL7 (BioGRID) [PMID 33961781]; RPL7L1 (BioGRID) [PMID 33961781]; RPL8 (BioGRID) [PMID 33961781]; RPL9 (BioGRID) [PMID 33961781]; RPL9P7 (BioGRID) [PMID 33961781]; RPL9P8 (BioGRID) [PMID 33961781].
NEIL1 interacts with RPLP0 (BioGRID) [PMID 33961781]; RPLP2 (BioGRID) [PMID 33961781]; RPP25L (BioGRID) [PMID 33961781]; RPS14 (BioGRID) [PMID 33961781]; RPS15 (BioGRID) [PMID 33961781]; RPS16 (BioGRID) [PMID 33961781]; RPS17 (BioGRID) [PMID 33961781]; RPS2 (BioGRID) [PMID 33961781]; RPS24 (BioGRID) [PMID 33961781]; RPS26P11 (BioGRID) [PMID 33961781]; RPS3 (BioGRID) [PMID 33961781]; RPS3A (BioGRID) [PMID 33961781]; RPS4X (BioGRID) [PMID 33961781]; RPS4Y2 (BioGRID) [PMID 33961781]; RPS5 (BioGRID) [PMID 33961781]; RRP12 (BioGRID) [PMID 33961781]; RRP1B (BioGRID) [PMID 33961781]; RRP8 (BioGRID) [PMID 33961781]; RRS1 (BioGRID) [PMID 33961781]; RSBN1 (BioGRID) [PMID 33961781]; RSL1D1 (BioGRID) [PMID 33961781]; RSL24D1 (BioGRID) [PMID 33961781]; SF3B1 (BioGRID) [PMID 33961781]; SF3B2 (BioGRID) [PMID 33961781]; SPRY4 (BioGRID) [PMID 33961781].
NEIL1 interacts with SREK1 (BioGRID) [PMID 33961781]; SRP68 (BioGRID) [PMID 33961781]; SRP72 (BioGRID) [PMID 33961781]; SRPK2 (BioGRID) [PMID 33961781]; SRRM1 (BioGRID) [PMID 33961781]; SRSF5 (BioGRID) [PMID 33961781]; SSB (BioGRID) [PMID 33961781]; STAU1 (BioGRID) [PMID 33961781]; STAU2 (BioGRID) [PMID 33961781]; SURF6 (BioGRID) [PMID 33961781]; TARBP2 (BioGRID) [PMID 33961781]; TAS2R8 (BioGRID) [PMID 33961781]; TENT4B (BioGRID) [PMID 33961781]; TEX10 (BioGRID) [PMID 33961781]; THAP12 (BioGRID) [PMID 33961781]; TOE1 (BioGRID) [PMID 33961781]; TRIM26 (BioGRID) [PMID 33961781]; TRUB2 (BioGRID) [PMID 33961781]; TTF1 (BioGRID) [PMID 33961781]; U2AF2 (BioGRID) [PMID 33961781]; U2SURP (BioGRID) [PMID 33961781]; UPF1 (BioGRID) [PMID 33961781]; URB1 (BioGRID) [PMID 33961781]; UTP3 (BioGRID) [PMID 33961781]; VASH2 (BioGRID) [PMID 33961781].
NEIL1 interacts with WDR12 (BioGRID) [PMID 33961781]; WDR74 (BioGRID) [PMID 33961781]; WRN (BioGRID) [PMID 33961781]; XPC (BioGRID) [PMID 33961781]; XRCC1 (BIND/BioGRID/HPRD) [PMID 15260972, 33961781]; YBX1 (BioGRID) [PMID 33961781]; YBX2 (BioGRID) [PMID 33961781]; YBX3 (BioGRID) [PMID 33961781]; YTHDC2 (BioGRID) [PMID 33961781]; ZBTB11 (BioGRID) [PMID 33961781]; ZC3H10 (BioGRID) [PMID 33961781]; ZC3H18 (BioGRID) [PMID 33961781]; ZC3HAV1 (BioGRID) [PMID 33961781]; ZCCHC3 (BioGRID) [PMID 33961781]; ZCCHC7 (BioGRID) [PMID 33961781]; ZCRB1 (BioGRID) [PMID 33961781]; ZFP62 (BioGRID) [PMID 33961781]; ZFP91 (BioGRID) [PMID 33961781]; ZFR (BioGRID) [PMID 33961781]; ZNF22 (BioGRID) [PMID 33961781]; ZNF397 (BioGRID) [PMID 33961781]; ZNF512 (BioGRID) [PMID 33961781]; ZNF574 (BioGRID) [PMID 33961781]; ZNF629 (BioGRID) [PMID 33961781]; ZNF638 (BioGRID) [PMID 33961781].
NEIL1 interacts with ZNF668 (BioGRID) [PMID 33961781]; ZNF7 (BioGRID) [PMID 33961781]; ZNF768 (BioGRID) [PMID 33961781]; ZNF770 (BioGRID) [PMID 33961781]; ZNF771 (BioGRID) [PMID 33961781]; ZNF777 (BioGRID) [PMID 33961781]; ZNF845 (BioGRID) [PMID 33961781].
NEIL1 is in a complex with LIG3 (CORUM) [PMID 15260972]; PDXK (CORUM) [PMID 15260972]; POLB (CORUM) [PMID 15260972]; XRCC1 (CORUM) [PMID 15260972].